hereditary spastic paraplegia 83
Danio rerio, Alliance of Genome Resources disease annotations

A hereditary spastic paraplegia characterized by progressive lower limb spasticity resulting in gait instability that has material basis in homozygous or compound heterozygous mutation in the HPDL gene on chromosome 1p34.1.

Identifier: DOID:0112346
Synonyms: spastic paraplegia 83 autosomal recessive; SPG83
Parent terms: is a autosomal recessive disease; is a hereditary spastic paraplegia
Evidence codes: IEA electronic annotation

Associated genes (1):
- hpdl (4-hydroxyphenylpyruvate dioxygenase like): implicated via orthology, IEA based on HPDL (Hsa)
